dermatan sulfate proteoglycan metabolic process (GO:0050655)
Homo sapiens, miEAA, GO Annotations indirect mature

microRNAs (6):
- hsa-miR-106a-5p
- hsa-miR-124-3p
- hsa-miR-17-5p
- hsa-miR-193b-3p
- hsa-miR-2355-5p
- hsa-miR-6507-3p
